GO term: cerebellar mossy fiber
Species: Gallus gallus
Database: Gene Ontology annotations
Description: An axon arising from cerebellar projecting cells in the cochlea, vestibular nuclei, spinal cord, reticular formation, cerebellar nuclei and basilar pontine nuclei. Mossy fibers enter through all three cerebellar peduncles and send collaterals to the deep cerebellar nuclei, then branch in the white matter and terminate in the granule cell layer. Through this branching, a given mossy fiber can innervate several folia. Mossy fibers synapse on granule cells. The synaptic contacts are made at enlargements along the length of the mossy fiber called mossy fiber rosettes. The enlargements of the rosettes give the axons a mossy-looking appearance in Golgi stained preparations.
Identifier: GO:0044300
Synonyms: cerebellar mossy fibre
Parent terms: is a axon
Aspect: cellular component
Evidence codes: IEA electronic annotation; ISS sequence or structural similarity

Genes annotated directly (2):
- NFIB (nuclear factor I B): located in, IEA; ISS
- DAB2IP (DAB2 interacting protein): located in, IEA
